GO term: ribosomal protein S6 kinase activity
Species: Danio rerio
Database: Gene Ontology annotations
Description: Catalysis of the reaction: ribosomal protein S6 + ATP = ribosomal protein S6 phosphate + ATP.
Identifier: GO:0004711
Parent terms: is a protein serine/threonine kinase activity
Aspect: molecular function
Evidence codes: IBA biological aspect of ancestor

Genes annotated directly: enables, IBA (4):
- rps6ka2 (ribosomal protein S6 kinase, polypeptide 2)
- rps6ka3a (ribosomal protein S6 kinase A3a)
- rps6ka3b (ribosomal protein S6 kinase A3b)
- rps6kal (ribosomal protein S6 kinase a, like)
